Organism: Homo sapiens
Source: Harmonizome dataset GeneSigDB Published Gene Signatures
Set type: PubMedID
Association: gene-PubMedID associations by PubMedID of publication reporting gene signature
Measurement: association by data aggregation

Genes (1615):
AAK1, ABCA1, ABCB8, ABCD1, ABCG2, ABHD12, ABHD2, ABO, ABRAXAS1, ABTB3, ACACA, ACCS, ACER3, ACKR3, ACOX1, ACOX2, ACSL3, ACSL4, ACSM1, ACTR2, ACVR1B, ACVR2B, ADAM17, ADAMTS1, ADAMTS8,
ADAMTSL4, ADCYAP1R1, ADD2, ADGRA2, ADI1, ADM, ADRA2A, AFF3, AFTPH, AGFG1, AGMAT, AGO1, AGRN, AHCTF1, AHCYL1, AHCYL2, AHSP, AK3, AK4, AK4P3, AKAP1, AKAP10, AKAP13, AKAP7, AKAP8L,
AKTIP, ALDH1B1, ALG13, ALG6, ALS2, AMER1, AMER2, AMIGO2, AMOTL2, ANGEL2, ANKRD10, ANKRD11, ANKRD18A, ANKRD6, ANOS1, ANP32A, ANTXR1, ANXA11, AOX1, AP1AR, AP1S2, AP3B1, AP3D1, APBB2, APOBEC3G,
AQP11, ARAP3, ARFIP1, ARG2, ARGLU1, ARHGAP18, ARHGAP23, ARHGAP29, ARHGAP44, ARHGAP8, ARHGEF5, ARHGEF6, ARID1B, ARID2, ARID4A, ARID5A, ARL4C, ARMC8, ARNT, ARV1, ASAP2, ASAP3, ASB8, ASNS, ASPM,
ASRGL1, ASXL2, ATF2, ATL1, ATL2, ATOH8, ATOSA, ATOSB, ATP13A3, ATP5F1E, ATP6V0A4, ATP6V0E2, ATP8B1, ATRX, ATXN2, ATXN7L3B, AURKB, AXIN2, AZIN1, B3GALT5, B3GAT1, B3GNT5, B3GNT7, BAALC, BACH1,
BACH2, BAD, BAG4, BAMBI, BBS4, BBX, BCAT1, BCKDHB, BCL2L1, BCL2L14, BCL6, BCLAF1, BCOR, BDH1, BEND3, BEND7, BFAR, BICRAL, BIN1, BLNK, BLTP2, BLVRA, BMF, BMP4, BOK,
BPTF, BRD3, BRI3, BRI3BP, BRINP1, BTG2, BTG3, BUB1, BUB3, BUD13, C14orf132, C18orf54, C1GALT1, C1orf115, C1orf174, C1orf52, C1orf94, C1S, C21orf91, C2CD2, C6orf120, C6orf141, C8orf58, CA11, CA12,
CA2, CA5BP1, CACNA2D1, CACNA2D3, CADM3, CADPS, CALD1, CALHM6, CALML4, CAMK2N1, CAMK2N2, CAPN2, CAPN6, CARD10, CARM1, CARNMT1, CASD1, CASP8, CASTOR3P, CAVIN3, CBLN1, CCDC13, CCDC136, CCDC141, CCDC18,
CCDC186, CCDC6, CCDC85B, CCDC85C, CCDC88A, CCDC90B, CCDC92, CCKBR, CCND1, CCND2, CCND3, CCNDBP1, CCNE2, CCNG2, CCNYL1, CCP110, CD200, CD44, CD58, CD9, CDC14B, CDC42, CDC42BPA, CDC42EP3, CDC42SE2,
CDH3, CDK17, CDK18, CDK2, CDK9, CDKN1B, CDS2, CDX2, CENPA, CEP128, CEP131, CEP41, CEP70, CERKL, CFAP95, CFTR, CGN, CHD3, CHD4, CHD7, CHD9, CHEK2, CHML, CHMP3, CHN2,
CHRM3, CHRNA5, CHST4, CHST6, CIAO1, CIART, CITED2, CKB, CKLF, CLCN5, CLDN10, CLDN2, CLDN6, CLDN7, CLEC4D, CLIC4, CLIP1, CLK1, CLK4, CLN8, CNIH3, CNKSR2, CNMD, CNR1, CNTN2,
CNTNAP1, CNTNAP2, CNTNAP3B, COCH, COL16A1, COL21A1, COL22A1, COL27A1, COL4A1, COL6A1, COL6A2, COL6A3, COL9A3, COMMD3, CORO2A, CORO6, COTL1, CPAP, CPEB4, CPLX2, CPT1A, CRABP2, CREB3L1, CREB5, CREBRF,
CRIPTO3, CRKL, CRLF1, CRLS1, CSKMT, CSMD2, CSNK1G1, CSNK1G3, CSPG5, CSRNP1, CSRP1, CTAGE8, CTDSPL, CTH, CTHRC1, CUL3, CUX1, CXCL12, CXCL14, CYBRD1, CYCS, CYP1A1, CYP1B1, CYP26A1, CYP26B1,
CYRIA, CYTOR, DAAM1, DAB1, DACT1, DACT3, DAGLB, DAPK1, DBNDD1, DBT, DCAF17, DCAF6, DCAF7, DCBLD1, DCBLD2, DCPS, DCTD, DCX, DDIT3, DDR1, DDX17, DDX25, DDX39B, DDX3X, DDX3Y,
DDX52, DENND4C, DEPTOR, DHRS3, DHX32, DHX9, DIAPH2, DIDO1, DIRAS3, DLC1, DLG1, DLG5, DLK1, DLX2, DLX5, DMRT1, DNAH14, DNAJC18, DNAJC3, DNM1L, DNPH1, DOCK5, DOCK6, DOK5, DPP6,
DPPA3, DPY19L2, DPYSL3, DRAXIN, DSC2, DSP, DSTYK, DTNA, DUSP10, DUSP4, DUSP5, DUSP9, DYNC1I1, EBF3, ECPAS, EDN1, EFCAB7, EFEMP1, EFNB2, EFS, EGFR, EHMT1, EIF2S3, EIF4B, ELAC1,
ELF4, ELK3, ELL2, ELOVL6, ELP4, EMILIN2, EMILIN3, EML4, EMP3, EMSY, ENC1, ENO3, ENPP1, ENTREP1, EOMES, EPAS1, EPB41, EPB41L1, EPB41L2, EPB41L4B, EPCAM, EPHA1, EPHA2, EPHB3, EPHB6,
ERBB2, ERBB3, ERCC4, ERI1, ERICH1, ERLIN1, ESCO1, ESYT3, ETFDH, ETS1, ETV4, ETV5, ETV6, EVA1C, EXD2, EXT1, EXTL3, EYA3, EZH2, EZR, F2RL1, F2RL2, FABP7, FADS1, FAM107B,
FAM110B, FAM110D, FAM124A, FAM124B, FAM13A, FAM161A, FAM162B, FAM171B, FAM174B, FAM199X, FAM20C, FAM3A, FAM53B, FAM86B1, FAR1, FAR2, FAT3, FAXC, FBXO25, FBXO36, FBXO41, FCF1, FEM1B, FEM1C, FERMT1,
FERMT2, FEZ1, FGD4, FGD5, FGF2, FGFR1OP2, FHDC1, FHL2, FIGN, FKBP5, FLNB, FLRT2, FLT1, FMNL2, FNBP1L, FNDC5, FNIP1, FNIP2, FOLR1, FOS, FOXA3, FOXK1, FOXN4, FOXO4, FOXO6,
FOXP1, FOXP4, FRAT2, FREM2, FRMD4A, FRS2, FTX, FUS, FUT1, FUT4, FXN, FXYD5, FXYD6, FZD10, FZD5, G2E3, G3BP1, GABBR1, GABBR2, GABPA, GABRA5, GABRB2, GAD1, GALNT12, GALNT4,
GALR2, GAPVD1, GARS1, GAS1, GAS2L1, GATA3, GATB, GCFC2, GCNT2, GEM, GFPT2, GJC1, GKAP1, GLI2, GLIS2, GLS, GLS2, GLT1D1, GMFB, GNA13, GNAO1, GNAS, GNB4, GNG2, GNG3,
GOLGA8B, GON4L, GPATCH11, GPC6, GPD2, GPM6B, GPR143, GPRC5A, GPSM2, GRB14, GREB1L, GREM2, GSDME, GSE1, GSTCD, GSTM4, GSTT1, GTF2H2, GTF2I, GTSE1, GULP1, H2AC25, H2BC10, HABP4, HACL1,
HAPLN4, HAS2, HAS3, HASPIN, HCG11, HCN4, HDAC9, HEATR1, HECA, HECTD1, HEG1, HELLS, HERC1, HERPUD2, HES1, HESX1, HK2, HLA-DMA, HLA-DPB2, HMCN1, HMGCS1, HMOX1, HNF1B, HNRNPA1, HNRNPD,
HNRNPH1, HNRNPH3, HNRNPU, HOMER3, HOTAIRM1, HOXA1, HOXA2, HOXA3, HOXA5, HOXB13, HOXB3, HOXB4, HOXB5, HOXC4, HOXD3, HOXD4, HPCAL1, HPS3, HSD17B11, HSD17B6, HSP90B1, HSPA13, HSPA4, HTATSF1, HTR1D,
HTRA1, HUNK, HYCC1, IAH1, ICA1L, ICE2, ID2, IER5L, IFI16, IFITM1, IFT22, IGDCC4, IGF2BP1, IGFBP6, IGSF5, IL13RA1, IL17RB, IL17RD, IL4R, IL6ST, IMPACT, INA, INAVA, INCENP, INHBB,
INIP, INO80D, IQGAP2, IRF9, IRX2, ISG15, ISOC2, ISYNA1, ITCH, ITGA4, ITGA6, ITGB1BP2, ITGB8, ITIH5, ITPK1, ITPKB, ITPR2, IWS1, JADE1, JAG1, JAM2, JAM3, JMJD1C, JPH1, JPT1,
JUN, KANSL1, KANSL1L, KANSL3, KAT2B, KAT7, KAZN, KBTBD4, KCNG1, KCNJ4, KCNN2, KCNN4, KCNQ4, KCNT2, KCTD12, KCTD20, KCTD9, KDM2B, KDM5A, KDR, KHDC4, KHDRBS1, KHNYN, KHSRP, KIAA1958,
KIF1A, KIF21B, KIF26B, KIF3A, KIFAP3, KIZ, KLF13, KLF3, KLF4, KLF8, KLHDC10, KLHDC7A, KLHL18, KLHL24, KLHL29, KLHL4, KLHL7, KLHL9, KLK13, KLRG2, KMT2A, KMT2C, KMT2E, KMT5A, KNL1,
KRTCAP3, KYAT1, L1CAM, L1TD1, LAMB1, LAMC2, LARGE2, LARP1B, LARS1, LCA5, LCTL, LDAF1, LDLRAD3, LEF1, LEFTY2, LEMD1, LFNG, LGALS3, LHFPL4, LHX6, LIG3, LIMCH1, LIMD1, LIMS1, LIN7B,
LINC00467, LINC00862, LIPG, LIPT1, LMBR1, LMCD1, LMO3, LNX1, LPAR3, LPAR4, LPCAT2, LPIN1, LPP, LRAT, LRATD2, LRMDA, LRRC20, LRRC34, LRRC4, LRRC58, LRRC8A, LRRK1, LRRN1, LRRN2, LSM12,
LTBP1, LTBP3, LYN, LYPD1, LYRM7, M6PR, MACC1, MAF, MAFF, MAGI2, MAL2, MALAT1, MAML2, MAML3, MAP1B, MAP3K12, MAP3K5, MAPK12, MAPKAPK2, MAPRE2, MARCKS, MARK1, MARVELD2, MARVELD3, MATR3,
MBD2, MBNL1, MBTD1, MCCC2, MCOLN3, MCTP1, MDK, MDM2, MDM4, MECOM, MED13L, MED18, MEIS1, MEIS2, MERTK, METRN, METTL1, METTL16, METTL8, MEX3B, MGAT4A, MGST1, MIAT, MID1, MIDEAS,
MIER3, MIR1182, MIR135A2, MIR17HG, MIR205, MIR21, MIR367, MIR9-2, MKRN2, MME, MMP15, MMRN2, MN1, MOB1A, MOB3B, MON1B, MPP2, MPRIP, MRAP2, MREG, MRPS6, MRS2, MSX2, MTAP, MTARC2,
MTDH, MTRF1L, MTSS1, MTX3, MXI1, MYC, MYCL, MYCT1, MYD88, MYH10, MYH2, MYH6, MYLIP, MYO10, MYO5B, MYO5C, MYO6, MYOF, MYOM2, NAA35, NAALAD2, NAB1, NAIP, NANOS1, NASP,
NAV2, NBEAL1, NBN, NBPF15, NBPF20, NBPF3, NCAM1, NCAM2, NCOA2, NCOA3, NCS1, NDRG2, NEAT1, NEFH, NEK6, NEMP1, NES, NEURL2, NFIA, NFKBIZ, NFYA, NHS, NID1, NINL, NIPAL3,
NIPBL, NKX3-2, NLGN4X, NMI, NMU, NODAL, NOL4L, NOTCH2NLA, NPPB, NPTN, NPTX2, NR1D2, NR2C1, NR2F6, NR3C1, NR5A2, NR6A1, NRIP1, NRK, NRP1, NRP2, NUAK1, NUCKS1, NUDT21, NUDT4,
NUP107, NUP133, NUP43, NUP58, NXT2, OAZ2, OBSL1, OCIAD2, OGFOD1, OLFM1, ONECUT1, OPRK1, OR2A9P, ORAI2, OSTM1, OTUD7B, P2RX4, PAFAH1B1, PAFAH2, PAICS, PALLD, PALM2AKAP2, PALS1, PALS2, PANK3,
PANX1, PARP8, PAXBP1, PBX1, PCDH17, PCDH19, PCDHAC2, PCED1B, PCM1, PCMTD1, PCNX2, PDE10A, PDE4B, PDE4DIP, PDGFA, PDGFB, PDGFRA, PDK1, PDLIM1, PDLIM2, PDLIM4, PDLIM5, PDZD2, PDZD4, PEAR1,
PEG10, PELI1, PEX13, PFKFB2, PGAM5, PGAP1, PGGT1B, PGPEP1, PGRMC2, PHACTR2, PHC1, PHF3, PHGDH, PHKB, PHLDA1, PHLDA2, PHLDB2, PHYHD1, PIAS1, PIAS2, PIK3C2A, PIK3C2B, PIK3CB, PIM2, PITPNC1,
PKIG, PKP2, PKP4, PLAG1, PLAGL1, PLAUR, PLCG2, PLD3, PLEKHA5, PLEKHA6, PLEKHB1, PLEKHG4B, PLEKHO2, PLIN2, PLK4, PLLP, PLP1, PLP2, PLPP3, PLPP4, PLPP5, PLS1, PLXDC2, PLXNA1, PLXNA2,
PMAIP1, PMEPA1, PNKP, PNMA6A, PNN, PNP, POLK, POLR3G, POU3F1, PPARGC1B, PPFIBP1, PPFIBP2, PPIA, PPM1D, PPM1H, PPM1L, PPP1R13B, PPP1R15A, PPP1R1A, PPP2R1B, PPP2R3A, PPP3CA, PPP6R3, PRAC2, PRDM14,
PREX1, PREX2, PRICKLE1, PRIMA1, PRKAB2, PRKCH, PRODH, PROK2, PROM1, PRRC1, PRRC2C, PRSS1, PRSS23, PRSS8, PRTG, PRUNE2, PRXL2A, PSD3, PSPC1, PTBP2, PTBP3, PTGR3, PTPN14, PTPRF, PTPRG,
PTPRJ, PTPRS, PTPRU, PTPRZ1, PURA, PURG, PYCARD, PYCR2, QSER1, RAB12, RAB14, RAB15, RAB18, RAB38, RAB3B, RAB3GAP2, RAB3IP, RABGAP1L, RAD50, RAD51D, RAD54B, RAPGEF5, RAPH1, RARA, RARB,
RARG, RASA3, RASD1, RASL11B, RASL12, RASSF10, RASSF8, RBAK, RBFOX3, RBL1, RBM20, RBM25, RBM26, RBM39, RBM47, RBMS1, RBP1, RBPJ, RCAN1, RCAN3, REC8, REL, RERE, RESF1, RET,
RFESD, RFLNB, RFPL1S, RFTN1, RFX3, RFX7, RGMB, RGPD6, RGS3, RGS4, RHBDD2, RHBDF1, RHBDF2, RHOU, RHPN2, RIC8B, RIMKLB, RIN2, RIOK3, RIPOR3, RLIM, RMST, RNASET2, RND1, RNF125,
RNF152, RNF187, RNF207, RNF24, RNGTT, ROR1, RPAP3, RPE, RPL37A, RPP25, RPRD1A, RPRM, RPS24, RPS27L, RPS6, RPUSD4, RRAS2, RSBN1, RSRP1, RTKN, RTL5, RTN3, RTN4, RTN4R, RUNX1T1,
RYR2, SALL4, SAMD4A, SAMHD1, SATB1, SCAMP1, SCFD2, SCLY, SCML1, SCN4B, SDE2, SDHAF4, SEC22C, SEC24D, SEH1L, SEL1L3, SEMA3A, SEMA4D, SEMA5A, SEMA5B, SEMA6A, SEMA6D, SEPHS1, SEPTIN11, SEPTIN7,
SERINC5, SERPINB6, SERPINB9, SERPIND1, SERPINE1, SERTAD2, SERTAD4, SERTAD4-AS1, SERTM1, SESN1, SET, SETD2, SF1, SFRP2, SGCB, SGCE, SH3BGRL2, SH3BP4, SH3PXD2A, SHANK2, SHC1, SHC3, SHD, SHFL, SHISA2,
SHISA3, SHISA9, SHROOM2, SIN3A, SIPA1, SIPA1L1, SIPA1L2, SIX6, SKAP2, SKIC3, SKIDA1, SKIL, SKP2, SLC10A3, SLC11A2, SLC13A3, SLC15A2, SLC16A2, SLC16A5, SLC16A9, SLC1A1, SLC1A6, SLC22A23, SLC25A15, SLC25A29,
SLC26A6, SLC29A1, SLC2A3, SLC35F6, SLC37A1, SLC39A14, SLC39A8, SLC39A9, SLC43A3, SLC44A1, SLC5A3, SLC7A5, SLC7A7, SLIT2, SLX4IP, SMAD1, SMAD3, SMAD5, SMAD6, SMAD7, SMAD9, SMAGP, SMC1A, SMG7, SMIM43,
SMPDL3B, SMYD2, SNAP23, SNAPC1, SNCAIP, SNHG12, SNORA16A, SNORA44, SNORA63, SNORA70, SNORA74A, SNORD50B, SNORD80, SNRNP40, SNTB2, SNX10, SNX13, SNX5, SNX9, SOCS2, SOCS3, SOD2, SORBS1, SORBS2, SOSTDC1,
SOX11, SOX13, SOX21-AS1, SOX3, SOX4, SP3, SP8, SPACA6, SPATA13, SPATA2L, SPATS2L, SPCS3, SPEN, SPIN3, SPINT1, SPOP, SPRED2, SPRY4, SPTAN1, SPTBN1, SRD5A3, SSBP1, SSBP3, SSPN, ST3GAL1,
ST8SIA3, STAT1, STK17A, STK32B, STK4, STON2, STOX2, STRA6, STRAP, STX10, STX16, STX7, STYX, SUCLG2, SULF1, SULT1A1, SULT1A2, SULT1A4, SUPT16H, SUSD3, SV2C, SYN2, SYNC, SYNE2, SYNGAP1,
SYNJ1, SYT13, SYTL1, SYTL2, TACC2, TAF15, TAF3, TAF9B, TAFA4, TAFA5, TAGLN3, TAL2, TAOK1, TAPT1, TARBP1, TASOR2, TBC1D1, TBC1D14, TBC1D16, TBC1D5, TBC1D8, TBL1X, TBL1XR1, TBX3, TCEAL3,
TCEAL8, TCERG1L, TCF4, TCF7, TCF7L1, TEAD1, TEAD2, TEAD4, TECPR1, TEK, TENM4, TENT2, TENT5A, TENT5B, TERF1, TERF2IP, TESMIN, TFAM, TFAP2A, TFE3, TFPI, TFRC, TGFA, TGIF1, TGOLN2,
THAP9, THBS1, THEMIS2, THSD4, THSD7A, THUMPD3, THY1, TIAM1, TIGD1, TIGD2, TIMP3, TIPIN, TJP2, TLCD3A, TLCD4, TLE1, TLK1, TLL2, TM7SF3, TMEM107, TMEM131L, TMEM132B, TMEM132E, TMEM135, TMEM150C,
TMEM158, TMEM163, TMEM168, TMEM170A, TMEM170B, TMEM200A, TMEM200B, TMEM254, TMEM266, TMEM33, TMEM38B, TMEM41B, TMEM50A, TMEM59L, TMEM63A, TMEM74, TMOD3, TMPRSS2, TMT1A, TMTC4, TNC, TNFAIP8, TNFRSF21, TNFRSF25, TNFRSF8,
TNFSF15, TNKS, TNRC18, TNRC6A, TNS3, TOB1, TOLLIP, TOMM22, TOP1, TOX, TOX2, TOX3, TP53, TP53BP1, TPM4, TPP2, TPRA1, TPTE, TRA2B, TRAK1, TRAM2, TRH, TRIB2, TRIM14, TRIO,
TRIP12, TRMU, TRPM3, TRPM7, TRPS1, TSHZ1, TSHZ3, TSPAN12, TSPAN18, TSPAN5, TSPYL2, TSR1, TTC13, TTC39C, TUBA4A, TUBD1, TUFT1, TXLNG, TXNDC15, TYRO3, U2AF1, UBA6, UBE2B, UBE2H, UBE2W,
UBE3B, UBXN8, UFM1, UGCG, UGGT2, UHMK1, UNKL, URGCP, USF3, USP25, USP30, USP42, USP46, USP47, UTP3, VAPB, VASN, VASP, VAT1, VAT1L, VAX2, VENTX, VEPH1, VIM, VPS37B,
VSIG10, VSNL1, VTI1A, WBP1L, WDFY1, WDR11, WDR44, WDR86, WFIKKN1, WIPF1, WIPF3, WNK1, WNT3, WNT5A, WNT5B, WSCD1, XKR6, XPO7, XXYLT1, YAF2, YKT6, YME1L1, YOD1, YTHDC1, YWHAB,
ZBED6, ZBTB20, ZBTB24, ZBTB3, ZBTB46, ZC3H12C, ZCCHC10, ZCCHC7, ZCRB1, ZDHHC17, ZDHHC8BP, ZEB2, ZFAND3, ZFHX3, ZFP64, ZFP69B, ZFR, ZHX1, ZHX2, ZIC2, ZMIZ1, ZNF101, ZNF117, ZNF239, ZNF281,
ZNF3, ZNF367, ZNF395, ZNF398, ZNF436, ZNF436-AS1, ZNF44, ZNF470, ZNF483, ZNF488, ZNF493, ZNF503, ZNF503-AS2, ZNF507, ZNF560, ZNF561, ZNF597, ZNF607, ZNF614, ZNF618, ZNF638, ZNF655, ZNF660, ZNF669, ZNF678,
ZNF697, ZNF703, ZNF704, ZNF738, ZNF75D, ZNF767P, ZNF775, ZNF785, ZNF814, ZNF883, ZNF90, ZSCAN10, ZSCAN2, ZSCAN9, ZXDB

Set: 17880687-TableS2
Study: PMID:17880687
Link: http://genesigdb.org/genesigdb/signaturedetail.jsp?signatureId=17880687-TableS2
